# ginkgolide B

Organism: Homo sapiens
Source: Probes & Drugs

Targets (7):
- GLRA1 (glycine receptor alpha 1): blocker
- GLRA2 (glycine receptor alpha 2): blocker
- GLRA3 (glycine receptor alpha 3): blocker
- GLRB (glycine receptor beta): blocker
- HTR3A (5-hydroxytryptamine receptor 3A): blocker
- HTR3B (5-hydroxytryptamine receptor 3B): blocker
- PTAFR (platelet activating factor receptor): antagonist; biochemical pActivity 6.15
